# ZNF148 (zinc finger protein 148)

Organism: Homo sapiens
Source: ChEA3 tissue library, ovary
Content: genes co-expressed with the factor in samples of this tissue

Co-expressed genes (300):
DCUN1D1, ZNF644, ZBTB44, RICTOR, ZNF322, PCMTD1, TBL1XR1, AFTPH, PCNP, ZBTB41, PHIP, SP3, CEP70, ZMYM4, MOB1A, PIK3R4, ZNF680, ZNF107, KLHL24, ZMYM2, OMA1, CREB1, THADA, PRKCI, MFN1,
DIPK2A, GABPA, ZNF254, ZNF800, REST, PIK3CA, TIA1, ZNF493, SLC35A5, ZNF292, KANSL1L, AHR, FBXL3, SKIL, DPY19L4, ALG10B, DDX6, SERP1, MORC3, NCK1, RLF, PPP4R2, ZNF451, PLCG2, ENPP4,
ZMYM1, DENND1B, BIRC6, XPO1, PCMTD2, GLRX5, TOMM70, PATJ, VCPIP1, ARL5A, SLC30A6, ZNF91, ADD3, SF3B1, OXR1, STAG2, FHIP2A, FGD4, TMEM106B, FCHO2, ZNF518A, SPAST, FNIP1, HIPK3, GPBP1L1,
PHC3, DTX3L, ZNF770, HBP1, ZNF626, KRIT1, ZBTB33, RBM27, SNX13, LMBRD2, MSL2, SLC25A36, TMEM260, RYK, ARHGAP5, CCNT2, SACK1A, ATP6V1A, CGGBP1, FOXN2, SENP7, RBBP4, COPB2, DMXL1, ZBTB10,
MYNN, PHF20L1, ZNF33A, MAN1A2, LIN7C, RIF1, ZNF681, VPS13C, NRSN1, ATL2, PAPOLG, ZMYM6, PREPL, CARF, NCKAP1, DSG2, STAG1, ATF7IP, PIK3C2A, CEP97, COP1, TMEM67, UBR2, FBXL4, PARP14,
PLLP, LTN1, FRS2, APPL1, SCAMP1, ATM, ARFGEF1, ZNF808, GTF2I, RAB22A, PARP9, CREBRF, PPM1A, HLTF, ADNP, PNRC1, IRF2BP2, MAGT1, GOLGB1, EPC1, ARID2, SCAI, CTNNB1, ZFR, ITCH,
CTDSPL2, ARMC8, SUCO, CEPT1, CP, NPAT, HNRNPLL, SLC25A40, NECTIN3, EDEM3, MKLN1, ESR1, RMP64, PPEF2, ZNF737, ZBTB11, THNSL1, EIF2AK2, TRAPPC8, ACAP2, TM9SF2, ZNF146, TP53INP1, WASL, MIER1,
ZNF708, PPP1CB, PPP2R3A, STXBP3, LRBA, ZYG11B, TRUB1, CMTM6, CUL5, HOOK1, NR1D2, ALG10, ATOSA, B3GNT2, LRRC58, EFCAB14, CENPC, FNBP1L, CAPN7, MAP9, HCFC2, STEAP2, MBNL1, CD46, PUM2,
PBRM1, SLC5A3, ELF2, SNX4, SLC33A1, H3-3A, MAT2B, RO60, KCTD12, MARCHF7, FZD3, SAMD13, RNF138, ZC3H11A, TTC21B, CAND1, GALNT3, YTHDF3, ATF6, CRNKL1, ZNF543, MRPL42, TC2N, GOLM2, RAB3GAP2,
WDR48, XIAP, MBOAT1, STK38L, SCYL2, ANKIB1, FEM1B, MAP4K3, SH3YL1, CLOCK, HEATR1, UBXN2B, DENND4C, XRN1, POT1, ZZZ3, ITGB8, VEZF1, MAP3K1, RALGAPB, ZNF845, ZNF354B, AZIN1, PURB, TBC1D23,
ZNF253, AVL9, MRPL3, G2E3, NDUFB1, FBXO34, SMAD2, EXOC4, ZNF623, MSH3, SRP9, PTEN, BBX, UBE3A, MTPN, ATP2B1, ZDHHC20, PPP1R9A, SLC30A7, CRYBG3, ZNF639, SMC5, ZNF260, PUM1, PPP4R3B,
LIFR, ATP2C1, ZFP62, PTPN4, ELMOD2, AGL, SACM1L, SLC35A3, TBC1D15, ZNF24, LY75, AKAP9, LMBR1, SAMTOR, FYTTD1, AP000769.1, ZNF93, UFL1, CEP295, FAM204A, DENND11, SIX4, PEX1, TMEM33, VPS50
